Organism: Homo sapiens
Source: Enrichr library Elsevier Pathway Collection
Set type: genes taking part in a curated pathway
Resource: http://www.transgene.ru/disease-pathways/

Genes (27):
ATF1, MC2R, MAPK3, AGTR1, CYP21A2, ITPR1, ADCY10, POMC, CYP11A1, MAPKAPK3, AGT, GNAQ, GNA11, MAPKAPK2, MAP2K1, STAR, BRAF, RASGRF1, PRKD1, HSD3B2, RASGRP1, CYP11B2, CYP11B1, CREB1, MAP2K2,
MAPK1, GNAS

Gene list: Aldosterone Synthesis Acute Regulation
